Organism: Rattus norvegicus
Source: Alliance of Genome Resources disease annotations
Evidence codes: IEA electronic annotation

Associated genes (1):
- Slc12a2 (solute carrier family 12 member 2): implicated via orthology, IEA based on SLC12A2 (Hsa)

Disease: autosomal dominant nonsyndromic deafness 78
An autosomal dominant nonsyndromic deafness characterized by congenital onset of profound bilateral sensorineural hearing loss affecting all frequencies that has material basis in heterozygous mutation in the carboxy-terminal domain of the SLC12A2 gene on chromosome 5q23.3.
Identifier: DOID:0112159
Synonyms: autosomal dominant deafness 78; DFNA78; HEARING LOSS, AUTOSOMAL DOMINANT 78
Parent terms: is a autosomal dominant nonsyndromic deafness
